Set: negative regulation of cellular protein localization (GO:1903828)
Species: Caenorhabditis elegans
Database: WormEnrichr library Coexpression Predicted GO Biological Process 2018
Set type: genes predicted for the term from their co-expression with genes already linked to it

Genes (200):
nhr-48 let-526 tftc-1 unc-73 mdt-15 klc-2 lit-1 ptp-3 gck-4 tlk-1 pad-1 unc-40 mnk-1 daf-8 tbc-14 unc-34 ama-1 unc-13 gpcp-1 egl-19 let-756 dlg-1 unc-10 nipi-3 lrp-2
unc-53 gpb-1 mrp-2 magi-1 hlb-1 cfi-1 gap-1 nlp-14 zoo-1 unc-64 hda-4 ckr-2 vab-1 unc-116 madd-2 slo-1 exc-7 egl-27 plx-1 pezo-1 nhr-3 fzr-1 plc-1 daf-3 spc-1
mca-3 unc-44 mlk-1 cnt-1 ajm-1 unc-49 dep-1 sup-26 mef-2 dre-1 skn-1 dkf-2 xbp-1 jun-1 gcy-22 hgap-2 mtm-3 unc-9 par-1 hif-1 syg-1 unc-103 siah-1 set-16 tra-1
syx-2 egl-4 plx-2 sur-2 olrn-1 epg-5 unc-70 daf-4 rbf-1 rpm-1 lin-59 hecd-1 eps-8 lrk-1 unc-14 jnk-1 vab-10 sma-9 sec-16A.2 mbl-1 pek-1 egl-8 kin-1 camt-1 ace-2
sea-2 ssl-1 abts-3 ntl-4 toca-1 mep-1 nxf-1 pry-1 pde-4 let-805 etr-1 nhr-6 ten-1 gbb-1 unc-79 xrn-1 dgk-1 aat-3 K11H12.9 tub-2 ced-1 wnk-1 eef-1A.2 let-765 wdr-23
bug-1 gap-3 pde-3 cpt-1 lin-2 nkb-1 dyn-1 unc-11 piki-1 egl-44 crh-1 eat-17 zfp-1 unc-2 dys-1 gpa-7 zfh-2 vab-19 jac-1 gei-17 kcc-2 pde-6 pcf-11 nsy-1 nlg-1
B0198.3 coh-1 clp-4 pde-2 gon-2 aex-3 cebp-1 ncr-1 ipla-2 prk-1 shn-1 cam-1 sam-10 rbc-1 elks-1 sid-3 unc-16 tpa-1 phkb-1 apa-2 tax-6 myrf-2 nhl-2 tbc-17 let-413
tol-1 unc-33 daf-5 scrm-1 zag-1 unc-51 mml-1 C24A8.6 gap-2 cgef-1 lin-14 lin-17 tln-1 cst-2 col-99 unc-26 atg-2 cbp-1 tmc-1 egl-10 hlh-30 snrp-200 sup-37 vps-50 nurf-1
